# hyposulfatemia with skeletal dysplasia

Organism: Xenopus laevis
Source: Alliance of Genome Resources disease annotations
Evidence codes: IEA electronic annotation

An inherited metabolic disorder characterized by reduced plasma sulfate levels, increased urinary sulfate excretion, and skeletal dysplasia, including proportionate short stature, epiphyseal abnormalities and metaphyseal flaring, and vertebral irregularities with kyphosis, lordosis, or scoliosis that has material basis in homozygous or compound heterozygous mutation in the SLC13A gene on chromosome 7q31.

Associated genes (2):
- slc13a1.L (solute carrier family 13 member 1 L homeolog): implicated via orthology, IEA based on SLC13A1 (Hsa)
- slc13a1.S (solute carrier family 13 member 1 S homeolog): implicated via orthology, IEA based on SLC13A1 (Hsa)

Identifier: DOID:0070795
Synonyms: HSSD
Parent terms: is a autosomal recessive disease; is a spondyloepimetaphyseal dysplasia; is a inherited metabolic disorder
